GO term: positive regulation of filopodium assembly
Species: Macaca mulatta
Database: Gene Ontology annotations
Description: Any process that activates or increases the frequency, rate or extent of the assembly of a filopodium, a thin, stiff protrusion extended by the leading edge of a motile cell such as a crawling fibroblast or amoeba, or an axonal growth cone.
Identifier: GO:0051491
Synonyms: positive regulation of filopodia biosynthesis; positive regulation of filopodia formation; positive regulation of filopodium formation; up regulation of filopodium formation; up-regulation of filopodium formation; upregulation of filopodium formation
Parent terms: is a regulation of filopodium assembly; is a positive regulation of plasma membrane bounded cell projection assembly
Regulates: positively regulates filopodium assembly
Aspect: biological process
Evidence codes: IBA biological aspect of ancestor; IEA electronic annotation; ISS sequence or structural similarity

Genes annotated directly (7):
- DPYSL3 (dihydropyrimidinase like 3): involved in, ISS
- MYO3B (myosin IIIB): involved in, IBA
- DOCK11 (dedicator of cytokinesis 11): involved in, IEA; IBA
- MYO3A (myosin IIIA): involved in, IBA
- PALM (paralemmin): involved in, IEA; IBA
- NRP1 (neuropilin 1): involved in, IBA; IEA
- MIEN1 (migration and invasion enhancer 1): involved in, IBA; IEA

Genes annotated directly: involved in, IEA (10):
CCL21 NEURL1 PLPPR5 PIK3R1 RALA RHOQ CDC42 ARAP1 FNBP1L FSCN1
